# biotin carboxylase activity

Organism: Gallus gallus
Source: Gene Ontology annotations
Aspect: molecular function
Evidence codes: IDA direct assay; IEA electronic annotation

Catalysis of the reaction: ATP + biotin-carboxyl-carrier protein + CO2 = ADP + phosphate + carboxybiotin-carboxyl-carrier protein.

Genes annotated directly (4):
- ACACA (acetyl-CoA carboxylase alpha): enables, IDA PMID:6119314; IEA
- ACACB (acetyl-CoA carboxylase beta): enables, IEA
- MCCC1 (methylcrotonoyl-CoA carboxylase 1): enables, IEA
- PCCA (propionyl-CoA carboxylase alpha subunit): enables, IEA

Identifier: GO:0004075
Parent terms: is a ligase activity, forming carbon-nitrogen bonds
